Organism: Homo sapiens
Source: miEAA, miRPathDB GO Biological process mature

microRNAs (1):
hsa-miR-199a-5p

microRNA set: regulation of postsynaptic density protein 95 clustering
